'de novo' L-methionine biosynthetic process
Aspergillus nidulans FGSC A4, Gene Ontology annotations

The chemical reactions and pathways resulting in the formation of L-methionine, the L-enantiomer of (2S)-2-amino-4-(methylsulfanyl)butanoic acid, from simpler components such as L-aspartate or L-homoserine. This process occurs in plants, bacteria, archae and fungi.

Identifier: GO:0071266
Synonyms: 'de novo' L-methionine anabolism; 'de novo' L-methionine biosynthesis; 'de novo' L-methionine formation; 'de novo' L-methionine synthesis
Parent terms: is a L-methionine biosynthetic process
Aspect: biological process
Evidence codes: IEA electronic annotation; IMP mutant phenotype

Genes annotated directly (3):
- metG (cystathionine beta-lyase STR3): acts upstream of or within, IMP PMID:10467009; IMP PMID:1102536; IMP PMID:14732264
- ANIA_02042 (FAD binding domain protein): involved in, IEA
- cysD: involved in, IEA
